Set: Malaria, Cerebral
Species: Homo sapiens
Database: Harmonizome dataset HuGE Navigator Gene-Phenotype Associations
Set type: phenotype
Association: gene-phenotype associations by automated GWAS curation
Measurement: genetic association by text-mining

Genes (45):
HAVCR2, HLA-DRB1, TNF, IL1B, CXCL10, RNASE3, IL13, KIR2DL3, HMOX1, CR1, IL12B, HLA-DRB5, CD36, GYPB, TGFB2, GYPA, TIMD4, HLA-B, IFNA1, HAVCR1, PECAM1, HBA1, TLR9, IL1RN, ACE2,
IFNG, IFNGR1, NOS2, IL12A, NOS3, FCGR3A, IFNB1, TLR4, HBB, HLA-C, FCGR2A, IL10, TLR2, ACE, FCGR3B, IL1R1, TNFAIP1, IL4, HBE1, IFNAR1
